# EPN1

Organism: Homo sapiens
Source: miEAA, miRTarBase mature

microRNAs (28):
- hsa-miR-3153
- hsa-miR-342-5p
- hsa-miR-3689d
- hsa-miR-423-5p
- hsa-miR-4651
- hsa-miR-4664-5p
- hsa-miR-4668-5p
- hsa-miR-6077
- hsa-miR-608
- hsa-miR-6134
- hsa-miR-6733-5p
- hsa-miR-6737-5p
- hsa-miR-6739-5p
- hsa-miR-6742-5p
- hsa-miR-6747-5p
- hsa-miR-6756-5p
- hsa-miR-6766-5p
- hsa-miR-6777-5p
- hsa-miR-6784-5p
- hsa-miR-6799-5p
- hsa-miR-6812-5p
- hsa-miR-6819-5p
- hsa-miR-6825-5p
- hsa-miR-6845-3p
- hsa-miR-6851-5p
- hsa-miR-6889-5p
- hsa-miR-744-5p
- hsa-miR-92a-2-5p
